GOBP_MEIOTIC_SPINDLE_ASSEMBLY
Mus musculus, MSigDB 2026.2.Mm, GO biological process

meiotic spindle assembly

Exact source: GO:0090306

Members (18):
- Asb7 (ankyrin repeat and SOCS box-containing 7)
- Ccnb2 (cyclin B2)
- Ska3 (spindle and kinetochore associated complex subunit 3)
- Aurka (aurora kinase A)
- Ska2 (spindle and kinetochore associated complex subunit 2)
- Pten (phosphatase and tensin homolog)
- Washc5 (WASH complex subunit 5)
- Septin1 (septin 1)
- Ddb1 (damage specific DNA binding protein 1)
- Fbxo5 (F-box protein 5)
- Ndc80 (NDC80 kinetochore complex component)
- Cenpe (centromere protein E)
- Ska1 (spindle and kinetochore associated complex subunit 1)
- Dcaf13 (DDB1 and CUL4 associated factor 13)
- Aspm (abnormal spindle microtubule assembly)
- Wapl (WAPL cohesin release factor)
- Washc1 (WASH complex subunit 1)
- Golga2 (golgin A2)
